eye development
Macaca mulatta, Gene Ontology annotations

The process whose specific outcome is the progression of the eye over time, from its formation to the mature structure. The eye is the organ of sight.

Identifier: GO:0001654
Parent terms: is a sensory organ development; part of visual system development
Child terms with annotated genes: camera-type eye development (121); eye morphogenesis (59)
Aspect: biological process
Evidence codes: IBA biological aspect of ancestor; IEA electronic annotation; ISS sequence or structural similarity

Genes annotated directly (2):
- TGFB2 (transforming growth factor beta 2): involved in, ISS; IEA
- SIX3 (SIX homeobox 3): involved in, IBA; IEA

Genes annotated directly: involved in, IEA (24):
FREM2, BMP6, MAB21L2, FOXE3, CHRDL1, FZD5, BLOC1S3, SMG9, MAB21L1, BMP7, SMOC1, SH3PXD2B, ABCB5, GDF3, RS1, PXDN, SLC39A5, RBP4, SH3PXD2A, ATF6, PMEL, ADAMTS18, ZDHHC16, SIPA1L3

Genes annotated directly: involved in, IBA (8):
- MEIS1 (Meis homeobox 1)
- MEIS2 (Meis homeobox 2)
- MEIS3 (Meis homeobox 3)
- PBX1 (PBX homeobox 1)
- PBX2 (PBX homeobox 2)
- PBX3 (PBX homeobox 3)
- PBX4 (PBX homeobox 4)
- SIX6 (SIX homeobox 6)

Further genes annotated to more specific terms (122):
EFEMP1, PDGFRA, FZD4, NIPBL, SMARCA4, INHBA, PTPRM, OPN4, PROX2, DCX, CRYBA1, OPN5, CRYGS, NEUROD1, PROX1, FOXL2, ATOH7, HDAC1, SAMD7, DLL1, CRYGD, ATP8A2, CRYAA, SOX4, PDE6A,
CRYBA4, COL5A1, MED1, FBN1, COL4A1, CRYBB1, BFSP1, RAB3GAP1, CRYGB, ZHX2, MEGF11, NRL, FOXN4, MFAP2, SOX9, PTF1A, LOC696443, CEP290, TSPAN12, MAF, LOC711450, DZANK1, CRYBA2, C11H12orf57, STRA6,
CRYGN, RDH13, A0A1D5QA68, SVEP1, TDRD7, DRD2, DCLK1, RORB, ATF4, FOXF2, KRT12, ACVRL1, TH, EPHA2, TFAP2B, ZNF513, PITX2, GPM6A, HIPK1, SDK2, CHD7, ARL6, BMPR2, CLDN19, PLAAT3,
ALDH1A3, CRYGC, ANGPTL7, NF2, SLC6A3, CALB1, HES5, PROM1, LRP5, CRYBB3, PRSS56, SLC1A1, THY1, SAXO6, PAX6, ACTL6A, TENM3, KDM2B, PRICKLE1, CRYGA, CLDN3, TBX2, NHS, TBC1D32, RD3,
CNGA3, TMOD1, FBN2, SOX11, SMARCD3, LHX1, PAX4, LCTL, COL5A2, LIM2, MFAP5, PHACTR4, PDE6B, IFT122, NEUROD4, CRB1, PDGFRB, CACNA1C, CRYBB2, CRB2, HIPK2, CYP1B1
